Organism: Arabidopsis thaliana
Source: Gene Ontology annotations
Aspect: biological process
Evidence codes: IBA biological aspect of ancestor

Genes annotated directly (1):
- HGPT (Hypoxanthine-guanine phosphoribosyltransferase): involved in, IBA

GO term: guanine salvage
Any process that generates guanine, 2-amino-6-hydroxypurine, from derivatives of it without de novo synthesis.
Identifier: GO:0006178
Parent terms: is a purine nucleobase salvage; is a guanine biosynthetic process
